Gene set: Cerebral Vasospasm
Species: Homo sapiens
Database: Enrichr library MAGMA Drugs and Diseases
Set type: genes mapped to variants associated with a trait
Resource: https://github.com/nybell/drugsets/tree/main/DATA/GENESETS

Genes (31):
- PRKCG (protein kinase C gamma)
- CDK8 (cyclin dependent kinase 8)
- ROCK1 (Rho associated coiled-coil containing protein kinase 1)
- PKIA (cAMP-dependent protein kinase inhibitor alpha)
- LRRK2 (leucine rich repeat kinase 2)
- CBL (Cbl proto-oncogene)
- CDK7 (cyclin dependent kinase 7)
- CLK4 (CDC like kinase 4)
- CHEK2 (checkpoint kinase 2)
- ROCK2 (Rho associated coiled-coil containing protein kinase 2)
- GATA2 (GATA binding protein 2)
- MAP4K4 (mitogen-activated protein kinase kinase kinase kinase 4)
- RPS6KB1 (ribosomal protein S6 kinase B1)
- PRKX (protein kinase cAMP-dependent X-linked catalytic subunit)
- CYP3A4 (cytochrome P450 family 3 subfamily A member 4)
- RPS6KA3 (ribosomal protein S6 kinase A3)
- PRKCD (protein kinase C delta)
- PRKCQ (protein kinase C theta)
- KRAS (KRas proto-oncogene, GTPase)
- CDK5 (cyclin dependent kinase 5)
- DAPK3 (death associated protein kinase 3)
- SGK2 (serum/glucocorticoid regulated kinase 2)
- PRKACA (protein kinase cAMP-activated catalytic subunit alpha)
- PRKD2 (protein kinase D2)
- PRKD3 (protein kinase D3)
- CBLB (Cbl proto-oncogene B)
- CYP2D6 (cytochrome P450 family 2 subfamily D member 6 (gene/pseudogene))
- AKT3 (AKT serine/threonine kinase 3)
- AKT1 (AKT serine/threonine kinase 1)
- AURKB (aurora kinase B)
- PRKACB (protein kinase cAMP-activated catalytic subunit beta)
